# hsa-miR-296-5p

Organism: Homo sapiens
Source: Harmonizome dataset TargetScan Predicted Nonconserved microRNA Targets
Set type: microRNA
Association: target gene-microRNA associations predicted using nonconserved miRNA seed sequences
Measurement: association by computational motif search

Genes (437):
MRPS14, OBSL1, MAP4K2, NCAPH2, GPD1, GLB1L2, SNTA1, AGER, SPHKAP, MACF1, CHCHD4, SCN1B, TLX1NB, P2RX6, EEF2K, CHMP1A, EFHC1, C19orf84, SERPINA3, GPKOW, TNFSF15, LRRC38, PPP1R1A, MST1R, GPR173,
MBD4, SSBP4, CRYGS, EPHB4, GCKR, KCNA6, PLK1, ZNF616, MTRNR2L1, ELAVL3, PHC2, KCTD10, FRMD7, ZNF555, PACS2, GPX3, UQCC6, GDF10, PIMREG, FAM20A, FARP1, GSDMD, RPS23, FAM43A, TREML4,
LAT2, POLR3D, PYCR3, ARID5B, ETV3L, TP53, HMGA1, PANX2, GAB4, CD22, FGFR3, WNK4, ATF7IP2, FZD5, FAM174C, ASXL1, TXNL4A, VIPR1, RCL1, CD6, GPR55, CACNG1, CTNS, PPARD, MAPK11,
PUSL1, DPP9-AS1, LRRC8E, TMEM235, TXN2, KCTD2, CACNG8, RHCG, CAD, KCTD15, SIRT5, SSPOP, TECR, CELSR3, MYH14, RASGRP4, IFITM5, CYP11A1, IGDCC3, POMGNT1, MAP3K6, CMTR1, SLC39A14, NOTUM, ANGPT4,
JMJD4, MAB21L4, CD8A, ZDHHC8, PAX8, USF1, POLM, SH3BP5L, PAX7, ARHGEF4, TMEM151A, ACVRL1, TMEM86A, ADGRA1, S1PR3, COMMD7, KAZALD1, FBN3, ACTN1, PDX1, STK16, CRCP, GAS7, PPIL2, GCK,
MASP1, SEMA3G, DGCR6, SEC14L4, STAC, MAP3K11, DNASE1L1, CTU1, RTL10, LSMEM1, TLN1, ASB11, GLT1D1, ARHGAP42, SHC4, GRAMD2A, LYNX1, DBN1, KAT5, LIF, DPYSL5, MAP2K3, UBAP1, RSU1, GPR3,
PI4KB, SRRM4, ARPC4, KCNQ2, KAT2A, SLC25A6, DLGAP4, DGCR6L, OXCT1, TMEM115, TEX22, SLC25A35, MAP3K9, SNAI1, TNFSF13, LDB3, SHISA7, RAB3A, FBXO9, C7orf33, DEF6, ALG12, NOD2, HLA-E, CENPP,
NYAP1, CGN, RPIA, RABEP2, TRIM63, RHOBTB2, HHIPL1, RNH1, PLEKHG5, ITGA3, IGFL1, GIGYF1, ALPG, TTLL11, THRAP3, ESS2, RAD51D, PRKCSH, S100A3, NUDT16L1, NEO1, KBTBD11, CDC42EP2, BOK, PTPMT1,
PRR29, MLH3, PLEKHG4B, CLDN15, RGS11, TRIM40, SPEG, TYSND1, MMP19, PLLP, FLNB, ABCD1, SIAH3, UAP1L1, MGAT5B, DNAJB12, SLC38A3, LITAF, RNF223, RAF1, RPN1, LMO3, MEX3A, STPG1, PTAFR,
UCP3, MLLT3, MTTP, COL23A1, PLXNB2, TMEM25, ARHGEF1, PTGES, SENP1, CCNJL, ABCF2, SEPTIN6, TLR6, CACNB3, LINGO1, TEAD3, INPP5K, C14orf180, PRDM2, HLA-DOA, KCNC1, ZNF513, CCDC27, RASGRF1, ALAD,
KLK2, NUMBL, ZBTB7B, TOMM40L, MTCH1, TRPC4AP, LLGL1, GAB2, ITGB4, CNN1, EFNA4, PTPA, DUSP15, XG, BMP8A, CYGB, SCARF1, IRAK1, KCNN1, ARMC5, NPAP1, TMEM74B, OGDH, LCN6, SBF1,
IGSF9B, CENPM, TNFSF12-TNFSF13, CLDN3, ITM2C, FUT7, F11R, IGFBP5, BAIAP2L2, CCDC137, NSUN2, TXLNB, MFNG, ANGEL1, TAMALIN, RTN4RL1, C3orf70, ANKRD13B, INAFM1, SLC6A17, H1-0, FAM222A, RHOF, FBXO31, NMUR1,
GRIN1, EN2, CACNA1E, NRG2, C20orf203, NBEAL2, SPI1, CMIP, DUSP9, B4GALNT3, NR2F6, SLC39A13, SMCR8, CHST8, SREBF2, CNST, CIT, LOXL1, RBM12, SPATA33, RTEL1, DGKD, TGIF2, CACTIN, CSNK1G2,
ADAP1, JMJD8, MPRIP, PLA2G2F, E2F2, GRK6, AXIN1, LMOD1, MED26, PLCH2, TMEM184A, SYDE2, FAM53B, ADGRG1, CDCP1, SUN2, TAFAZZIN, DLC1, RGMA, TMEM266, RNF216, ADD2, TTC23, BCL11B, RNF126,
CLUH, TKFC, PKHD1, KCNAB3, HR, PI4K2A, MAPKBP1, RAB11FIP3, GNPDA1, POLR2J3, HDAC5, RBFOX3, RAB11B, NCALD, TTLL12, FAM3A, SBNO2, C1orf198, PEX14, MMP17, NR4A3, UBFD1, TMEM184B, THAP3, HOXB6,
ECPAS, ABHD8, MAP7D2, FAM131A, DDX54, MARVELD1, CACNA1A, HELZ2, PSIP1, CTDSP1, VKORC1L1, SYS1, ARHGEF15, SORCS2, RAB1B, ZFP41, RNF4, TBC1D8B, CDK5RAP3, MSI2, SMOC2, PRKAR1B, HOXC5, LINC02875, IL2RB,
UNK, ADAMTSL2, GNAT1, BMF, SMAD4, CHID1, IL27, RALGAPA2, LCN10, DUSP7, TMEM221, FMNL3, SH3RF3, ZNF585B, NUTM2G, C4orf51, MED29, TMEM201, AJAP1, SIPA1L3, IPO11, ZFTA, ALPK3, RNPEPL1, ADGRE2,
LCP1, STMP1, KGD4, KLHL28, SIRPA, SLC25A22, MXD4, MAD2L2, LOC100507462, MFN2, WNT7B, UBE2J2

Link: http://www.targetscan.org/cgi-bin/targetscan/vert_70/targetscan.cgi?mirg=hsa-miR-296-5p
